Organism: Dictyostelium discoideum
Source: Gene Ontology annotations
Aspect: biological process
Evidence codes: IBA biological aspect of ancestor

Genes annotated directly (2):
- hbx3 (homeodomain containing protein): involved in, IBA
- hbx9 (homeodomain containing protein): involved in, IBA

Further genes annotated to more specific terms (2):
dmtA, agnC

GO term: cell development
The cellular developmental process in which a specific cell progresses from an immature to a mature state. Cell development start once cell commitment has taken place.
Identifier: GO:0048468
Parent terms: is a anatomical structure development; is a cellular developmental process; part of cell differentiation
Child terms with annotated genes: pole cell development (1); programmed cell death involved in cell development (1)
